# ZNF646 (zinc finger protein 646)

Organism: Homo sapiens
Source: ChEA3 tissue library, all tissues
Content: genes co-expressed with the factor in samples of this tissue

Co-expressed genes (300):
CSNK1D, FZR1, RTEL1-TNFRSF6B, TIGD5, RP4-816N1.8, ARHGDIA, RECQL4, E4F1, ACP4, OR6L2P, RP11-69H7.2, WFIKKN1, DMPK, AJM1, ZNF446, GGA3, CIMAP1B, NTN3, JMJD8, GGCX, KAZALD1, ZNF276, RAB11FIP3, RCE1, FBRS,
CIMAP1A, HEXIM1, FSCN2, IFFO1, ZNF79, LENEP, P2RY11, B3GALT4, SPSB2, RP11-848G14.5, RNF40, MSLNL, ZNF324, BEST1, PEX39, TAS1R3, EME2, RNF151, ARHGEF18, SPATC1, AC004980.7, GRK6, LRRC24, RARA, DNASE1L2,
CSNK1G2, C20orf173, MCRIP2, TRIM41, BRD2, RXFP4, RNF224, MCCD1, GTF2IP20, DUS1L, CAMTA2, SPACA4, RP11-384K6.6, SRRM5, HSD17B1P1, SLFNL1, TAOK2, SOFU1, GLI4, ZSWIM4, CACTIN, CTB-60B18.10, SETD1A, TTC7A, MOGS,
RNF225, TXNDC2, HMGB4, SLC38A10, PRM1, REXO1, ACKR5, CTC-281F24.5, ZNF687, TSKS, ATXN7L3, PRM3, TNP1, STK11, LRFN4, SPATA31F1, DNAH17, RP11-206L10.2, SPATA31C2, TRIM42, MAP3K12, GARIN3, GPR179, RP11-1379J22.7, TEX2,
RP11-98J23.1, UPF1, PRSS53, ZNF629, AC130709.1, RP11-360D2.1, DNM2, RNF148, OR7E104P, RAB26, ANAPC2, GTSF1L, TRAPPC14, TSSK6, ST3GAL2, DCAF15, SLC33A2, CFAP144P1, KIF2B, SRCAP, SPATA31F2P, MED25, SBNO2, RP11-727F15.14, H1-7,
LZTR1, ZNF513, CCDC54, ZBTB12, RP11-100G15.12, DOT1L, RP11-404K5.2, TEX44, FAM187B, PRRC2A, SPATA31A3, U51561.1, CCDC188, RP11-798K23.3, FSCB, FOXD4L4, RNF44, ZNF628, SPATA31A1, DRICH1, ZMYND15, CARM1, CAPZA3, GARIN6, DHX34,
PPP6R1, CABS1, TMEM191A, PPP1R12C, C21orf140, RP11-1023L17.2, C20orf141, ODF1, ARAP1, RP11-274B21.2, DNAJB8, TSSK5P, PAQR4, SPATA31D1, CIC, LMNTD2, RP11-613H2.1, MC1R, DNAAF8, ZNF865, ACTL7B, TPPP2, SLC34A3, PRM2, HLA-F,
ST6GALNAC2, CUL9, GTF2IP12, FNDC8, ACIN1, GARIN5B, C3orf22, SMCR8, HAGHL, TMCO2, C10orf120, TBATA, CTU2, WDR81, TCP11, RABL6, RP11-266L9.3, OR2H1, RIMBP3, ARHGEF2, AKAP4, TPD52L3, SPATA31E1, AP2A1, COX20,
MYO9B, DUSP21, RP11-104H15.12, RP11-566K19.5, SBF1, GARIN1B, RP11-457D20.2, PRNT, OR7E156P, AMDHD2, PTOV1, PRR30, SPPL2C, CLK3, PCSK4, RP11-244K5.6, OGFR, RNF133, SPATA3, LELP1, RAB35, SF1, FREY1, SLC6A10P, CICP16,
RP11-526D8.7, SLC25A10, TTLL8, PRMT2IP, TSSK3, PHRF1, OR7E101P, GRK2, WDR24, TBC1D28, TMEM31, CFAP410, ANTKMT, CSPG4P11, SPANXN5, LRCH4, SMCP, DBNL, TBC1D3F, PGK2, ZNF831, TRIM11, HDAC10, SOX30, CCDC185,
ERF, MS4A14, CNOT3, RP11-578F21.4, CLPB, AP5B1, PBX2, KMT2B, ZNF740, RP11-823P9.3, CLASRP, SUMO1P1, TMCO5B, SPATA31D5P, SEPTIN9, SPATA31A5, TMC5, FBXW5, LRTM3, RANGAP1, GSTT1, CTA-246H3.8, MLST8, BPIFA3, TSSK2,
LENG8, ZNF592, GOLGA6L22, ACSBG2, FAAP100, RP11-486O13.5, LRRC14, OXCT2, SYMPK, CIMAP1D, SPATA31C1, ZMIZ2, RP11-114H24.2, SPEM1, HGS, ACTL7A, UBL4B, SRRM2, POM121C, CCDC9, CTB-134H23.2, MZF1, C16orf78, TMEM63B, TNRC18
